Organism: Homo sapiens
Source: Harmonizome dataset CTD Gene-Chemical Interactions
Set type: chemical
Association: gene-chemical associations by manual literature curation
Measurement: association by literature curation

Genes (10):
APCS MAPK3 ADRB2 IL6 CXCL8 CCL22 CCL5 CASP7 CASP3 MAPK1

Gene list: Shiga Toxin 2
Link: http://ctdbase.org/detail.go?type=chem&acc=D022641
